Frasier syndrome
Xenopus tropicalis, Alliance of Genome Resources disease annotations

A syndrome that is characterized by gonadal dysgenesis, streak gonads, progressive focal segmental glomerulonephropathy and the development of urogenital cancers that is the result of mutation in the WT1 gene.

Identifier: DOID:0050438
Parent terms: is a autosomal dominant disease; is a syndrome; is a end stage renal disease; is a 46, XY Disorders of Sex Development
Evidence codes: IEA electronic annotation

Associated genes (1):
- wt1 (WT1 transcription factor): implicated via orthology, IEA based on WT1 (Hsa)
